Organism: Mus musculus
Source: CellMarker 2.0
Tissue: Heart
Condition: normal

Marker genes (3):
- Csf3r (colony stimulating factor 3 receptor): experiment (PMID 30912746)
- S100a8 (S100 calcium binding protein A8 (calgranulin A)): experiment (PMID 35222420)
- S100a9 (S100 calcium binding protein A9 (calgranulin B)): experiment (PMID 30912746, 35222420)

Cell type: Granulocyte, Heart
Cell Ontology: CL:0000094
Papers: Single-cell expression profiling reveals dynamic flux of cardiac stromal, vascular and immune cells in health and injury. eLife 2019 (PMID 30912746) | Single-Cell RNA Sequencing Identifies Intra-Graft Population Heterogeneity in Acute Heart Allograft Rejection in Mouse. Frontiers in immunology 2022 (PMID 35222420)
